Set: TG(20:1(11Z)/20:4(5Z,8Z,11Z,14Z)/20:1(11Z))
Species: Homo sapiens
Database: Harmonizome dataset HMDB Metabolites of Enzymes
Link: http://www.hmdb.ca/metabolites/HMDB50661
Set type: metabolite
Association: protein-metabolite associations by manual literature curation
Measurement: association by literature curation

Genes (34):
APOA1 APOA4 APOA5 APOB APOC3 APOE CD36 CEL CES1 CETP CPT1A CPT1B CPT2 DGAT1 DGAT2 LIPA LIPC LIPE LIPF LIPG LPL MGLL MOGAT1 MOGAT2 MOGAT3
MTTP P4HB PLB1 PNLIP PNLIPRP1 PNLIPRP2 PNPLA3 PNPLA4 SLC27A1
